Organism: Homo sapiens
Source: miEAA, GO Annotations indirect mature

microRNAs (12):
hsa-miR-664b-3p hsa-miR-4729 hsa-miR-548s hsa-miR-4312 hsa-miR-190b-5p hsa-miR-335-3p hsa-miR-6882-3p hsa-miR-190a-5p hsa-miR-5696 hsa-miR-579-3p hsa-miR-4475 hsa-miR-3926

microRNA set: low-affinity phosphate transmembrane transporter activity (GO:0009673)
